# intraocular retinoblastoma

Organism: Homo sapiens
Source: Harmonizome dataset DISEASES Text-mining Gene-Disease Association Evidence Scores
Set type: disease
Association: gene-disease associations from automated text-mining of biomedical literature
Measurement: association by text-mining

A retinoblastoma that is located_in the eye and has not spread to other parts of the body. (Human Disease Ontology, DOID_4653)

Genes (14):
- RB1 (RB transcriptional corepressor 1)
- ESCO2 (establishment of sister chromatid cohesion N-acetyltransferase 2)
- PIDD1 (p53-induced death domain protein 1)
- GREM2 (gremlin 2, DAN family BMP antagonist)
- ASS1 (argininosuccinate synthase 1)
- PVALB (parvalbumin)
- MLX (MAX dimerization protein MLX)
- BPIFA1 (BPI fold containing family A member 1)
- MMD (monocyte to macrophage differentiation associated)
- DHFR (dihydrofolate reductase)
- LCK (LCK proto-oncogene, Src family tyrosine kinase)
- ENO2 (enolase 2)
- SYP (synaptophysin)
- CRX (cone-rod homeobox)
